Gene set: Mismatch repair
Organism: Caenorhabditis elegans
Source: WormEnrichr library KEGG 2019
Set type: genes taking part in a curated pathway

Genes (18):
- exo-1 (Exonuclease 1)
- F44B9.8 (putative replication factor C subunit 5)
- lig-1 (DNA ligase 1)
- mlh-1 (DNA mismatch repair protein S5 domain-containing protein)
- msh-2 (DNA mismatch repair proteins mutS family domain-containing protein)
- msh-6 (DNA mismatch repair protein)
- pcn-1 (Proliferating cell nuclear antigen)
- pms-2 (Mismatch repair endonuclease PMS2)
- pold-1 (DNA polymerase delta catalytic subunit)
- pold-2 (putative DNA polymerase delta small subunit)
- R04F11.3 (DNA polymerase delta subunit 3)
- rfc-1 (Replication factor C subunit 1)
- rfc-2 (Replication factor C subunit 2)
- rfc-3 (Replication factor C subunit 3)
- rfc-4 (Replication factor C subunit 4)
- rpa-1 (putative replication factor A 73 kDa subunit)
- rpa-2 (Replication protein A C-terminal domain-containing protein)
- rpa-4 (RPA_C domain-containing protein;Replication protein A C-terminal domain-containing protein)
